# MP_ABNORMAL_CENTRIOLE_MORPHOLOGY

Organism: Mus musculus
Source: MSigDB 2026.2.Mm, Mammalian Phenotype Ontology

any structural anomaly in the organelle that consists of a small cylinder with microtubular wall and contains nine short, parallel, peripheral microtubular fibrils, each fibril consisting of one complete microtubule fused to two incomplete microtubules; cells usually have two centrioles, lying at right angles to each other; at division, each pair of centrioles generates another pair and the twin pairs form the pole of the mitotic spindle

Members (6):
Sass6, Agfg1, Cetn1, 2700049A03Rik, Cep135, Cdk5rap2

Exact source: MP:0031682
